Organism: Homo sapiens
Source: Probes & Drugs

Targets (18):
- ALDH1A1 (aldehyde dehydrogenase 1 family member A1): biochemical pActivity 4.4
- HPGD (15-hydroxyprostaglandin dehydrogenase): biochemical pActivity 4.75
- HSD17B10 (hydroxysteroid 17-beta dehydrogenase 10): biochemical pActivity 4.5
- HTT (huntingtin): biochemical pActivity 5.2
- IMPA1 (inositol monophosphatase 1): biochemical pActivity 4.45
- KDM4E (lysine demethylase 4E): biochemical pActivity 4.85
- LMNA (lamin A/C): biochemical pActivity 4.95
- MAPK1 (mitogen-activated protein kinase 1): biochemical pActivity 4.65
- NFKB1 (nuclear factor kappa B subunit 1): biochemical pActivity 5.63
- NFKB2 (nuclear factor kappa B subunit 2): biochemical pActivity 5.63
- NPC1 (NPC intracellular cholesterol transporter 1): biochemical pActivity 5.35
- NPSR1 (neuropeptide S receptor 1): biochemical pActivity 4.9
- RAB9A (RAB9A, member RAS oncogene family): biochemical pActivity 5.7
- RELA (RELA proto-oncogene, NF-kB subunit): biochemical pActivity 5.63
- RORC (RAR related orphan receptor C): biochemical pActivity 5.05
- SMN1 (survival of motor neuron 1, telomeric): biochemical pActivity 5.35
- TP53 (tumor protein p53): biochemical pActivity 4.9
- TSHR (thyroid stimulating hormone receptor): biochemical pActivity 5.3

Compound: PD226155
